Organism: Mus musculus
Source: Alliance of Genome Resources curated wild-type expression
Aspect: anatomical structure

Genes expressed here (6):
- Mpzl2 (myelin protein zero-like 2): (TS21, RNA in situ) PMID:9585423
- Yap1 (yes-associated protein 1): (TS19, immunohistochemistry) PMID:33515576; (TS17, immunohistochemistry) PMID:33515576
- Fgfr2 (fibroblast growth factor receptor 2): (TS15, RNA in situ) PMID:15328022
- Krt5 (keratin 5): (TS17, immunohistochemistry) PMID:33515576; (TS19, immunohistochemistry) PMID:33515576
- Krt8 (keratin 8): (TS17, immunohistochemistry) PMID:33515576; (TS19, immunohistochemistry) PMID:33515576
- Ccdc39 (coiled-coil domain containing 39): (TS24, RNA in situ) PMID:21131972

Further genes annotated to more specific terms (186):
Rarb, Foxn4, Trp63, Maml1, Popdc1, Scgb3a1, Atxn3, Fut4, 1700024G13Rik, Dnal1, Nme5, Cep164, Tnc, Muc5ac, Kbtbd11, Cdh1, Cfap157, Map3k7, Muc5b, Zeb1, Vangl2, Foxo1, Axl, Spint2, Mir205,
Cxcl2, Trpv1, Sftpb, Ano6, Vangl1, Atoh8, Irx3, Wnt5a, Mdk, Gabbr1, Foxa1, Prr15, Tppp3, Aldh1a3, Krt14, Alcam, Prr18, Pdgfa, Notch1, Foxa2, Trim24, Timeless, Sdc1, Irx5, Runx1,
Dll4, Dll1, Ppp1ca, Cxcl12, Isl1, Myb, Mki67, Jag1, Cftr, Pnpla6, Sostdc1, Ascl1, Pitx1, Tgfbr2, Gtf2ird1, Prkd3, Krt13, Bmp4, Fgfbp1, Pidd1, Pdcd4, Kcnj13, Tgfbr1, Scn9a, Pof1b,
Sp4, Nr2f2, Bsg, Esrp2, Ikzf2, Fosl2, Gp2, Ppard, Muc16, Ppp1r14a, Rbp1, Cst6, Musk, Dnaaf1, Jup, Klf5, Mcidas, Epcam, Col13a1, Nusap1, Dtna, Tgfb1, Bpifa1, Amer1, Hs6st1,
Cbr2, Tbx1, Wnt4, Tnfaip2, Wls, Dsg2, Drc1, Lclat1, Aldh1a1, Nkx2-9, Pknox2, Shh, Fgf2, Adm, Boc, Cdkn1c, Atp1a1, Nid1, Glmn, Mtmr1, Ano1, Arnt, Npnt, Ssh3, Cyp26a1,
Ltf, Reg3g, B3galt2, Bmp7, Erap1, Eya2, Foxj1, Nkx2-1, Scgb3a2, Tpd52, Hoxa9, Nat8f2, M6pr, Arnt2, Gpx3, Iqcg, Kyat1, Tdg, Crocc, Hip1r, Tubb4a, Cldn6, Saxo2, Wnt10a, Spaca9,
Ctnnb1, Trim37, Gprc5a, Sftpc, Ptpn23, Mecom, Fbn2, B4galt5, Tnfrsf19, Dsp, Lmna, Shisa8, Hes1, Prickle2, Kcnj15, Ccl20, Psap, Speg, Krit1, Irx1, Ptn, Hsp90aa1, Lmo4, Elf5, Wnt7b,
Scgb1a1, Dnah5, Lef1, Vasn, Sstr1, Cfap144, Acta2, Jag2, Firre, Ccno, Mycl

Structure: respiratory tract epithelium
Identifier: EMAPA:32827
Parent terms: is a respiratory system epithelium; part of respiratory tract
Child terms with annotated genes: tracheal diverticulum epithelium (3); main bronchus epithelium (41); trachea epithelium (145); upper respiratory tract epithelium (38); lower respiratory tract epithelium (1)
